# glyoxalase III activity

Organism: Canis lupus familiaris
Source: Gene Ontology annotations
Aspect: molecular function
Evidence codes: IEA electronic annotation

Catalysis of the reaction: methylglyoxal + H2O = D-lactate.

Genes annotated directly (1):
- GATD1 (glutamine amidotransferase class 1 domain containing 1): enables, IEA

Identifier: GO:0019172
Synonyms: (R)-lactate hydro-lyase; D-lactate dehydratase
Parent terms: is a hydro-lyase activity
